# Neutrophils, Intestine

Organism: Danio rerio
Source: singleCellBase
Tissue: Intestine

Markers, PMID 32092251 (1):
- mpx (myeloid-specific peroxidase)

Papers: Single-cell RNA sequencing reveals size-dependent effects of polystyrene microplastics on immune and secretory cell populations from zebrafish intestines
